Organism: Homo sapiens
Source: DGIdb

Targets (8):
- ERBB2 (erb-b2 receptor tyrosine kinase 2): CIViC
- WEE1 (WEE1 G2 checkpoint kinase): CIViC
- ERCC1 (ERCC excision repair 1, endonuclease non-catalytic subunit): CIViC
- RRM1 (ribonucleotide reductase catalytic subunit M1): CIViC
- BRCA2 (BRCA2 DNA repair associated): CIViC
- BIRC5 (baculoviral IAP repeat containing 5): CIViC
- BRCA1 (BRCA1 DNA repair associated): CIViC
- AURKA (aurora kinase A): CIViC

Compound: PLATINUM COMPOUND
